# regulation of autophagosome assembly

Organism: Homo sapiens
Source: Gene Ontology annotations
Aspect: biological process
Evidence codes: IBA biological aspect of ancestor; IC inferred by curator; IDA direct assay; IEA electronic annotation; IMP mutant phenotype; ISS sequence or structural similarity; TAS traceable author statement

Any process that modulates the frequency, rate or extent of autophagosome assembly.

Genes annotated directly (14):
- TBC1D12 (TBC1 domain family member 12): involved in, IBA
- RAB1B (RAB1B, member RAS oncogene family): involved in, IMP PMID:20545908
- TBC1D14 (TBC1 domain family member 14): involved in, IMP PMID:22613832; IBA
- MTOR (mechanistic target of rapamycin kinase): involved in, IDA PMID:23524951
- MTMR3 (myotubularin related protein 3): involved in, IMP (part of cellular response to glucose starvation) PMID:25578879
- C9orf72 (C9orf72-SMCR8 complex subunit): involved in, IMP PMID:27334615
- RNF5 (ring finger protein 5): involved in, IBA
- UBQLN2 (ubiquilin 2): involved in, IMP PMID:20529957
- IFT88 (intraflagellar transport 88): involved in, ISS
- ATM (ATM serine/threonine kinase): involved in, IC (part of cellular response to stress) PMID:37943659
- PIKFYVE (phosphoinositide kinase, FYVE-type zinc finger containing): involved in, IMP PMID:25578879
- CHEK2 (checkpoint kinase 2): involved in, IDA (part of cellular response to stress) PMID:37943659
- IFT20 (intraflagellar transport 20): involved in, ISS; IEA
- RAB5A (RAB5A, member RAS oncogene family): involved in, TAS PMID:24440914

Further genes annotated to more specific terms (31):
- ATG2A (autophagy related 2A)
- BECN1 (beclin 1)
- ELAPOR1 (endosome-lysosome associated apoptosis and autophagy regulator 1)
- FEZ1 (fasciculation and elongation protein zeta 1)
- FEZ2 (fasciculation and elongation protein zeta 2)
- LRRK2 (leucine rich repeat kinase 2)
- LRSAM1 (leucine rich repeat and sterile alpha motif containing 1)
- MOAP1 (modulator of apoptosis 1)
- MTM1 (myotubularin 1)
- NUPR1 (nuclear protein 1, transcriptional regulator)
- PHF23 (PHD finger protein 23)
- PINK1 (PTEN induced kinase 1)
- PIP4K2A (phosphatidylinositol-5-phosphate 4-kinase type 2 alpha)
- PIP4K2B (phosphatidylinositol-5-phosphate 4-kinase type 2 beta)
- PIP4K2C (phosphatidylinositol-5-phosphate 4-kinase type 2 gamma)
- RAB3GAP1 (RAB3 GTPase activating protein catalytic subunit 1)
- RAB3GAP2 (RAB3 GTPase activating non-catalytic protein subunit 2)
- RALB (RAS like proto-oncogene B)
- SCFD1 (sec1 family domain containing 1)
- SEC22B (SEC22 homolog B, vesicle trafficking protein)
- SH3GLB1 (SH3 domain containing GRB2 like, endophilin B1)
- SMCR8 (SMCR8-C9orf72 complex subunit)
- SNX18 (sorting nexin 18)
- SNX30 (sorting nexin family member 30)
- SNX4 (sorting nexin 4)
- SNX7 (sorting nexin 7)
- TMEM39A (transmembrane protein 39A)
- TRIM32 (tripartite motif containing 32)
- USP33 (ubiquitin specific peptidase 33)
- WDR45 (WD repeat domain 45)
- WIPI1 (WD repeat domain, phosphoinositide interacting 1)

Identifier: GO:2000785
Synonyms: regulation of autophagic vacuole assembly; regulation of autophagosome biosynthesis; regulation of autophagosome formation
Parent terms: is a regulation of vacuole organization; is a regulation of organelle assembly
Regulates: regulates autophagosome assembly
Child terms with annotated genes: negative regulation of autophagosome assembly (11); positive regulation of autophagosome assembly (22)
